PD008018
Homo sapiens, Probes & Drugs

Targets (6):
- F10 (coagulation factor X): biochemical pActivity 7.4
- F11 (coagulation factor XI): biochemical pActivity 5.39
- F2 (coagulation factor II, thrombin): biochemical pActivity 6.11
- PLAU (plasminogen activator, urokinase): biochemical pActivity 4.8
- PLG (plasminogen): biochemical pActivity 5.04
- PRSS1 (serine protease 1): biochemical pActivity 7.17
